hydrolase activity, acting on carbon-nitrogen (but not peptide) bonds, in cyclic amides
Drosophila melanogaster, Gene Ontology annotations

Catalysis of the hydrolysis of any non-peptide carbon-nitrogen bond in a cyclic amide.

Identifier: GO:0016812
Parent terms: is a hydrolase activity, acting on carbon-nitrogen (but not peptide) bonds
Child terms with annotated genes: allantoinase activity (1); dihydroorotase activity (1); dihydropyrimidinase activity (1); 5-oxoprolinase (ATP-hydrolyzing) activity (1); hydroxyisourate hydrolase activity (1)
Aspect: molecular function
Evidence codes: IEA electronic annotation

Genes annotated directly (3):
- CG6106 (uncharacterized protein): enables, IEA
- CRMP (Collapsin Response Mediator Protein): enables, IEA
- r (rudimentary): enables, IEA

Further genes annotated to more specific terms (2):
CG30016, CG4752
